INTS11 (integrator complex subunit 11) (part 3 of 10)
Homo sapiens, GTRD 20.06

Method: at least one ChIP-seq meta-cluster of the factor in the promoter, -1000 to +100 bp from the transcription start site

Bound genes, continued:
NDUFA8, AL353803.5, NEUROG3, ZKSCAN4, SPACA1, RAD51D, ENSG00000268992, ZNF627, CKAP4, FKTN, METTL14, SYF2P1, SERINC2, AARD, LOC107985535, AL133396.2, RPLP2P4, GMNN, AC026202.2, C4BPB, KCNH6, ENSG00000233203, APP-DT, ABT1, DCAF12L2,
CALHM3, PIAS3, AC092117.1, AL031848.2, LOC124900310, SHTN1, MZT1, GAS7, CYTOR, ENSG00000279877, ENSG00000263551, TEF, IRAK4, AC024592.1, ENSG00000278982, ENSG00000250600, ENSG00000254333, EDRF1-DT, C9orf40, HS3ST6, LINC01562, AC063976.1, ZNF362, ATIC, ULK4P2,
ENSG00000250031, ZNF263, SLC7A10, ENSG00000259712, GLB1L3, MIR4736, SENP5, MR1, TTBK2, JAG2, RNU6-728P, ENSG00000259215, ENSG00000204529, DDX11L5, ENSG00000223624, EDARADD, CAPN1-AS1, DCAF10, ADGRB2, AL353803.4, HDAC11-AS1, LOC107984643, RASSF8-AS1, MAML3, RNU6-8,
CREB1, RYR1, RPL36, MIR3646, BMS1P4-AGAP5, PRRC1, AKR7L, ENSG00000271361, NVL, ENSG00000277653, ACSS3, MYBPHL, CACNA1B, MYO15A, HDAC6, NID2, LBX1-AS1, TMEM260, RN7SL633P, AC104532.2, EP300-AS1, AC005355.1, TWSG1, SIRPB2, DHRS1,
LRP1, RCC2, MAST4, SNX25P1, DSG2-AS1, CAMK2G, UCP2, LINC01864, CXXC5-AS1, ENSG00000259265, NOTCH2NLA, STXBP6, ENSG00000280295, ERBIN, MTG2, AL109945.1, ENSG00000230438, CASQ2, ORC5, ENSG00000213763, BCL2A1, MRPS16P3, LIFR-AS1, MTHFD2L, CACNB1,
GNB4, ENSG00000223878, TMEM40, PHKG1, KRT16, RN7SKP179, DUSP9, C12orf42-AS1, ENSG00000280003, SMDT1, PPP2R3A, SERTAD3, SPO11, MRPS11, HIPK1, KCNG1, DNASE1L1, CYRIA, NPS, ENSG00000259475, LSM7, GJB2, LONP2, ENSG00000227971, AC073508.3,
PHC2, MT-TI, AC114956.1, CYP20A1, CIB4, AC004637.1, CLASP1, ENSG00000260851, WDR81, ATP8B2, AC015936.2, CEP20, MIR4733HG, EED, SNORD33, UNC93A, CFAP184, ECI2-DT, SPTLC1, GALNT10, DENND6A-DT, ALX4, SLC39A12, LINC01271, MYCBPAP,
TP73, CNIH3, USPL1, RWDD2B, RUSC1-AS1, RAB7B, KIF16B, ZNF81, SOAT1, MMACHC, ZER1, CAST, DNAAF8, PRR14, ENSG00000270255, ARPC3, MIR608, C5orf58, TIGD7, AC090607.5, FAM76B, TEX35, NKAPD1, GDF1, AL358613.2,
AC025580.3, SAMHD1, ENSG00000267166, CORT, GTF2IRD1P1, PRUNE1, TM9SF4, PRR12, ABCC5-AS1, ENSG00000235734, CDH5, ASPNAT, LOC101929536, MTND3P12, CHD9NB, POMC, ENSG00000275630, PHB2, CYP4A11, ENSG00000277524, PTPN18, ENSG00000248682, C10orf95-AS1, TRPT1, FAM221A,
DPY19L2P1, ENSG00000150732, RNF32-DT, LOC124903437, PCNX2, LINC02518, ODAD2, TOMM40, RBL2, NOMO2, SYT3, AC010319.5, ENSG00000271880, ENSG00000248587, TMEM109-DT, AC027682.5, STPG2, CSF3R, LRRC1, HNRNPUL2, IQCK-AS1, LRRC14B, HOXD10, AC012307.1, ENSG00000234775,
DCTD, MUC6, INTS10, NUTM2A-AS1, AMZ2P2, TPD52L2, AC026356.1, CLPSL2, AL050343.2, TUBA3FP, IFI6, CDC42BPG, INSRR, CLDN15, HBP1, USP10, TMEM37, LINC00661, ZNF860, PPP2R1B, SMCR8, RNU6-353P, GS1-204I12.4, ENSG00000242001, TRCG1P,
AC021534.1, SWSAP1, CFDP1, NDUFA5, MIR4458HG, NUP54, AC005901.1, RNU6-915P, ZMYM3, SESN2, CSNK1G2, CYP2A6, RNU6-563P, MED29, LENG1, TMEM191A, ROCK1, RN7SL442P, MT1X, METTL25, LZTFL1, C14orf93, AC010422.2, TRDMT1, APTX,
SUGP1, PGAP1, POLR2C, AL109741.3, SPNS1, SLC1A1, MEIS3, CAPN14, MIR4295, LYRM4, ENSG00000255193, ENSG00000248969, CD46, DCP1B, CALR3, NOL4L, ENSG00000231187, ENSG00000267321, WTAPP1, ENSG00000243538, ENSG00000266101, HGF, AC009163.7, CHST12, DUX4L17,
KRTAP10-4, HMGA2-AS1, NUBP2, LOC102723566, ATG2B, GBA1LP, RN7SKP154, ENSG00000279368, ESAM, AL355306.2, ENSG00000233437, TANGO6, ENSG00000238279, XPNPEP1, MPV17, AL139384.2, NAF1, AC136475.7, NDRG3, RNU4-69P, ENSG00000278725, AL158835.2, ENSG00000256073, PSG4, RNU6-1220P,
RNU6-1034P, RBM7, ENSG00000226747, TMEM35A, ENSG00000270623, TMUB1, MSRA, KPNA1, CEP290, REDIC1, MISP3, SAT1-DT, ENSG00000214200, DUSP14, MOGAT3, LOC105378289, IRAK2, AC022201.2, TBPL2, ENSG00000276210, SCFD2, ABCC8, FBXO11, SLC38A7, PIERCE1,
TRPM7, INO80C, AL360270.2, AC128709.1, CORO2A, TAS1R3, CHST7, LGR5, FKBP4, XAB2, RAB33B-AS1, CYP4F22, PAN2, TCF24, ENSG00000254727, DNAJC3, UGP2, JUN, ENSG00000244642, MAP4K4, KCNAB1, COG3, RAPSN, ABHD3, IL17RD,
OAS3, METTL2A, ENSG00000225650, ENSG00000260219, SELENOM, AC026471.5, ENSG00000225264, ENSG00000225122, ZNF180, SLAIN1, STEAP1, ENSG00000241539, NUCKS1, NMB, ENSG00000229060, LINC02453, LOC124901355, RN7SL45P, ENSG00000267852, AC026316.2, CCZ1P1, Metazoa_SRP, NUP88, GAD2, CLEC9A,
SYNE2, ENSG00000231340, YY1AP1, PNRC1, SMAGP, STYK1, RPL29P21, AC021422.1, SPATA31F3, WARS2, ZNF221, TPPP3, MAK16, ENSG00000260036, RNA5SP530, ITGA5, CDIP1, ENSG00000279610, ENSG00000267980, ENTPD8, DXO, CERS6, CCDC127, PRPSAP1, RFT1,
CYSLTR1, FOXP3, ENSG00000234569, GHITM, HS3ST2, ENSG00000272057, APOLTP, CT66, ACTL8, IFI35, IGHJ5, LBX2, ENSG00000249881, SPC24, ZNF674-AS1, TMEM14B, TRIT1, AC000067.1, RAB1B, GATA4, PPP1R11, LHX6, ENSG00000224032, ELL3, ENSG00000259064,
PRRT4, AJ003147.2, UBE2E2, AC084809.1, RIF1, ENSG00000278819, AKNA, GNG12-AS1, KIF13B, KRT79, RNF146, PSMC3, ABL1, ENSG00000237977, IL33R, BFSP2, URGCP-MRPS24, RPL7AP47, FAM216B, ACP5, ZCCHC10, ENSG00000234353, ENSG00000280232, AC243547.2, AC099811.5,
ENSG00000255949, LAMTOR3, SLC35A3, ZNF7, TMEM169, ACE, AC231533.1, ENSG00000274584, DDR2, KRT18P53, BAZ2B, LAMTOR2, DMD, ENSG00000103200, CCZ1, CREBL2, GPR173, EFCAB7, AC090970.2, EZH1, ZNF416, NANP, RTBDN, AEBP2, EGFL7,
MORN4, AL133230.1, RN7SL309P, ESCO2, ENSG00000283511, OR7E18P, DHRS4L1, AL049780.2, LOC100533679, DGCR6L, ENSG00000247134, AC027801.3, FLG-AS1, CAVIN3, ENSG00000267642, DR1, UVSSA, HS2ST1, ENSG00000226330, ISG20L2, PRADC1, AZI2, ENSG00000259493, ZNF33A, ENSG00000244604,
ENSG00000267582, AL358790.1, ENSG00000228709, LINC01946, AC010761.2, HGH1, ALDH1A3-AS1, KRTAP16-1, HPN-AS1, NUDT12, SMARCA1, ZNF697, AC114730.2, SUGP2, WFDC3, CST3, DNM1, AKAP13, ENSG00000279322, LAMA2, NAALAD2, DNAJC25-GNG10, PLSCR3, B3GALT1-AS1, ENSG00000238041,
ENSG00000275307, ZBTB1, TRAF1, ABHD12, ERCC2, MFSD8, PCMT1, RCBTB2, MAGI2-AS3, KIRREL2, RMND5B, ENSG00000270352, SLC16A5, LINC01003, GNAS-AS1, LINC01260, PCDHGB5, GORAB, MIR124-2HG, AL157832.1, LOC100289230, SESTD1, ANKRD36, GH1, MIR3150BHG,
TMEM53, SLFN12, AP4S1, FGD5-AS1, ARB2A, KANSL2, FPGT, LINC02987, RASA3, SMKR1, ENSG00000273724, ENSG00000176043, TUBGCP5, ZNF112, UBR1, STAT4, AP000879.2, ENSG00000185041, AC034206.1, UFD1, ENSG00000256902, IL17RC, KLK11, SPMAP2L, AC009065.7,
SIPA1L1, THAP3, DGKI, ENSG00000260302, PARG, ENSG00000237054, LINC02897, AP003068.3, TMEM33, SAP30BP-AS1, AL136115.2, CCNB2, UBA6, ENSG00000270299, ETV2, TP53INP1, HOOK1, PEX16, MTMR9, TM7SF3, HS3ST3B1, AC010907.2, RSPH6A, AL359915.1, LOC124900375,
PIK3C3, PLAU, DMRTC2, CHIC1, PPP1R27, AC008993.3, ZNF354A, ENSG00000273485, AL360182.2, RN7SL832P, TTF2, SNX1, ENSG00000226808, ZNF75D, TAF5LP1, PCGF3-AS1, ENTREP3, KRABD2, ENSG00000280429, FAM3B, RAB33A, ENSG00000253884, KCNH4, ONECUT2, ANKLE2,
PCDHA2, AC073578.2, ENSG00000259338, SLC41A1, ZNF24, WSCD1, AC090115.1, GAPDH, GUSBP2, AC005391.1, SMIM30, TRAF3IP3, AQP6, ZNF48, AC009041.1, OPRL1, PPDPF, AP2M1, ENSG00000270680, PTPRN2, LOC112268411, RPL37AP9, ENSG00000253410, SLC12A2-DT, ENSG00000268157,
ENSG00000279306, CCNT2, AC107021.1, ACHE, PGAM1P11, TMEM150C, IER5, PIK3R2, SUGT1-DT, CCDC144CP, MAX-AS1, ENSG00000228506, ENSG00000248916, GSTO2, KANK3, AP000553.2, AC009511.2, ENSG00000224672, RNU6-826P, RGS19, RC3H1-DT, ENSG00000154874, ENSG00000259564, MUC1, MIR548S,
DRC9, RUBCN, CDX1, POLE3, DIO2-AS1, ENSG00000267773, DHX58, ENSG00000260000, ENSG00000177418, EIF4E2, GCGR, KRT32, SLC35B3, UBAC2-AS1, LINC02898, RN7SL123P, MIR17HG, ENSG00000237121, PARP14, RPL22P19, ENSG00000259595, MIR202HG, LINC01611, DPM2, OXSR1,
FRAT2, SLC35B2, ENSG00000227398, GSTM5, MISO1, CSGALNACT1, PHF10, DTD2, MIR6757, ENSG00000260342, TTC6, KBTBD4, ENSG00000264914, GCLC, AC005759.1, LINC00309, AC008026.3, GATD3, ENSG00000250202, RBMS3-AS3, ENSG00000235035, MYL3, CLCN7, AMZ1, CR559946.1,
PANO1, TMEM176B, ENSG00000176659, SUMO2, GHRL, NXPH4, FNBP1L, LOC110467522, ENSG00000197536, PSMA3-AS1, SEMA3G, PDGFB, ENSG00000228095, ENSG00000271230, KCTD18, ALG8, CHRM3-AS2, KARS1, ZSWIM5, TINF2, PSRC1, ENSG00000266050, ELFN2, BLOC1S5-TXNDC5, ASIC1,
LINC02521, HNRNPA3P3, CGGBP1, ENSG00000268400, TBCA, ENSG00000272086, HIF1A, ANKH, ZNF367, ENSG00000228801, MIR625, PLEKHG5, TCAF2, ENSG00000238058, LINC02193, SH2D7, LOC124904642, NUDT2, ENSG00000251273, TMEM184C, SORD, MEF2C-AS1, RPS29, RPS3, SCARNA12,
TSPYL2, OOEP, IFT25, CCDC34, IGFLR1, TSPAN3, TRIAP1, ENSG00000254894, ENSG00000283580, NSUN7, AC125807.2, ATP13A1, CTAGE14P, AC013553.4, ENSG00000282907, SLC36A4, EIF2S1, PLEKHM3, MFAP4, ENSG00000258611, ILKAP, NLRC4, SLC25A18, MIR6075, POLDIP2,
GTPBP2, C8orf48, WLS, FAM3C, CNTNAP5, EPHA4, CD86, SOCS5, LOX, EPS15, ENSG00000279136, PER2, MT-ATP8, ZNF331, ENSG00000222448, TRPC4AP, SIDT1, ENSG00000213144, SMARCAD1-DT, CCDC138, ISG15, TEX14, MIR3912, SEMA3A, RPL34-DT,
AL157888.1, ALCAM, AC010336.2, AC090527.3, ENSG00000218672, RAP1GAP2-AS1, ENSG00000225681, AL513314.1, RNU7-27P, KRT5, SLC35G4, ADAT1, AIRIM, DENR, CBR3-AS1, ENSG00000267228, MIR7845, ENSG00000256615, NHP2, CUTC, GRPEL2, MIR4310, ENSG00000224195, MAP3K2, GCC1,
PRKCSH, TNRC6A, ZNF513, YTHDC2, ENSG00000280671, RNU7-1, MACO1, MB, IL15, ENSG00000259059, AC015802.1, ADRA1A, DPYSL5, ENSG00000238287, BSX, ZGLP1, FOCAD, PAPSS2, SRSF12, KCNIP1, AC016027.1, MRPL14, ENSG00000214273, MYD88, PLK4,
GRB2, LINC02243, ENSG00000249378, ENSG00000277112, PI4KB, ENSG00000260082, ENSG00000228274, KLC1, LTO1, ENSG00000273512, FLJ38576, MANBAL, LINC02381, EIF4EBP1, E2F6, SMARCE1, BCL11B, LIN7B, AP4B1, MIR499B, POC5, RAP1A, CHST15, ZBED8, SNORD70B,
KCNK4-CATSPERZ, LINC02199, ZNF202, ENSG00000232491, AC126763.1, EWSAT1, AC127521.1, PRKAA2, SORCS3, CNOT9, ME1, BICD1-AS1, PPP1CA, TPRG1L, BCL9L, EFS, ENSG00000227742, GTF2H5, AC025287.2, SMIM7, CLDN7, LINC02321, MAP2K5-DT, ARFRP1, RHBDD3,
SNORD13, ENSG00000277357, PRDX2, TMEM233, MAP1B, VSIG2, ENSG00000263020, GPS2P2, RAB11FIP3, MPL, PLA2G2C, IGF2R, PAGR1, FZD7, RPAP2, ANKMY1, ENSG00000254536, PXYLP1, ENSG00000252850, COIL, ENSG00000258743, KMT2D, NDUFV2-AS1, NDUFB1, PURPL,
ENSG00000269939, AL162595.2, ARHGEF25, PLXNA4, TRAV36DV7, RPL21P56, ENSG00000249345, ENSG00000245059, PDE4A, PELATON, NRAV, AC104184.1, KCNH7, ENSG00000230832, R3HDM4, SLC7A6OS, PCNPP2, NDRG1, DMGDH, WHAMM, ENSG00000225371, ZFAND5, FOXO3, ULK3, ENSG00000236318,
TMEM258, THOC7, FADS3, ENSG00000279660, ENSG00000277288, TSLP, SLC25A6P6, CKS1B, RPS17P6, AC078880.1, AKIP1, PHACTR1, SNORA73B, AC012339.1, TASP1, KLF14, ENSG00000251661, PIK3C2G, KLC2, RTL8A, ENSG00000254271, MUCL3, GARIN1B, CPXM1, CHFR,
MIR3178, ATP13A2, CSPP1, SSR3, HSPH1, MTCYBP18, COA8, RPL12P6, CTSV, IVD, MLLT3, VENTX, KRTAP9-1, AC005828.5, GRM1, REC8, MED24, AC055736.1, RNU6-696P, NOS2, UBA1, RN7SKP210, ENSG00000278050, MCMDC2, ECI2,
LYPD1, SVIL-AS1, LHX9, DUS3L, FCHSD2, HDGFL2, ELFN1-AS1, HOXB-AS4, SLC6A4, PHYHIPL, GCNA, RPL19P15, ZBTB7A, ENSG00000251107, LINC01619, RNA5SP358, TBX20, STAG3L3, OR51B5, MTSS1, TMEM175, YIPF1, TAS1R1, ENSG00000144455, NSMF,
PRDM8, AC010325.2, CCDC7, CUL4A, ENSG00000279014, PRSS57, RSAD2, ENDOV, ECHS1, ME3, ITPRID2, RNA5SP468, WASF2, NDUFS3, AC055717.2, TSPAN11, RPS2P36, MARCHF9, SNORD45B, PICALM, AC092171.2, ABHD11, SLC38A1, CFAP298, NPAS2,
TNFSF14, TMX2, NEFL, ENSG00000275084, AL592295.4, ENSG00000224436, ENSG00000228218, NTMT1, RMP24P1, ZBTB14, TCF3, LSP1P4, GRIK5, ENSG00000269148, PHETA2, AANAT, PLEK2, ACP4, AKR1B1P1, LRRC37A11P, RPL26L1-AS1, ENSG00000215067, LINC02762, SNAP23, ENSG00000280262,
PLOD2, APOBEC3C, TRBJ2-4, ELFN1, TRPV1, SLC29A3, ENSG00000250658, SNORA12, SMCO4, SMAD9, KRT72, SAG, PPP1CB, MIR5695, USP54, MEF2D, ENSG00000224361, LOC100288683, LINC02241, PDE7A, SFTPB, GNPDA2, AP003071.3, IGFN1, RPL7L1P12,
ENSG00000279162, GFOD1, NTPCR, CASP8AP2, AC108134.3, MAG, AC134772.1, ACADSB, CDCA4, ENSG00000271257, ENSG00000186047, ENSG00000229766, PCOLCE-AS1, TMEM165, ENSG00000253582, KDM4C, ENSG00000272459, APOBR, SNORA71C, LOC105378482, CRABP1, YIPF7, IGF2BP1, ENSG00000276400, ICA1L,
SHROOM2, GSTM4, SLC13A5, AC104564.2, H3C7, KANK2, ENSG00000260010, ZNF354B, KDM2B, IKBIP, C17orf100, MYOM1, AC125603.1, ALOX5AP, VSX1, MTDH, SACK1G, MOV10L1, ENSG00000206145, MIR4258, ZBTB10, FANCB, GGA1, RASA4, XBP1,
AC079447.1, TRPM4, SPATA3, ENSG00000262962, ENSG00000196114, ENSG00000218772, ENSG00000269388, CIT, RASSF8, ENSG00000271949, HK1, AP001160.3, ENSG00000234076, AC121761.2, EFCAB8, PYHIN1, GMPR2, LERFS, LIX1L-AS1, CCN5, POMK, NFYA, ZDHHC8, AL353803.2, WNT1,
CRACR2A, TDRD1, LURAP1L, MESTIT1, SNAP29, GFOD2, FGF12-AS2, PRRT1B, ENSG00000237499, PITX3, AC006159.1, ENSG00000257303, IZUMO2, ENSG00000244619, ENSG00000225774, TRMT112, TJP1, AC135050.4, FXYD7, NUDT1, AC010300.1, NCKAP5-AS2, TRIM47, LHX2-AS1, H3C6,
RN7SL222P, ATG4B, HJV, SPINK2, VPS9D1-AS1, ENSG00000254985, LINC02594, CISH, RPL23AP8, CLIP1, ASRGL1, MIR1244-2, ZNF234, DEGS2, AC011466.3, ANKRD18B, ENSG00000261575, CIRSR, KRTAP4-16, TOMM7, ENSG00000250517, ENSG00000232352, BMS1P17, HMGN5, AC005696.1,
MDC1, KLHL35, FNDC1, IPO8P1, NLRX1, ENSG00000256906, ENSG00000260782, AC010451.1, HOXC10, RPL15, FAM81A, AL138767.1, FAM114A1, RPP25L, MAP4, SSPN-AS1, S100A14, AL592164.1, ENSG00000229388, ENSG00000273155, AC010336.1, ENSG00000283064, ENSG00000237601, CFAP70, AC096734.1,
TMEM141, LYN, AC110285.6, MORC4, AL590666.1, FMO1, RNU2-63P, EIF2D, SARM1, FAM204A, KCTD15, RALGDS, AC097372.1, AC087501.3, IGLVI-70, GRK6, TRBV13, KIF5A, RNF185, LONRF1, ING3, ZNF547, AGFG2, KCNJ11, EPN3,
SPAM1, AC009118.2, SSR4, GGT7, CD2AP, ZNF280A, AL160153.1, TIPARP, ENSG00000268149, PPP3CA-DT, ACKR3, RBM4B, RNU2-58P, TIMM10B, COPS8P3, ELF2, CLEC20A, LOC105371789, SORCS2, EHD1, ENSG00000255254, SGF29, XXYLT1, FOXL2NB, HSH2D,
EHMT2-AS1, DNAJC13, TACC2, LOC100419928, SPOUT1, ENSG00000237586, WDR6, LINC03014, ATP6V0D1-DT, AC211476.2, MIR4472-2, ATP2C1, PGLYRP2, AL161669.3, RHOT1, FTH1P6, AR, FKBP1A, GRK5-AS1, DKK2, AHRR, SPCS2, TMEM272, AL359317.1, EXT1,
SAMD10, ENSG00000279539, ZBTB11, C1QL4, NPAP1, ANO7, FTCDNL1, SYNCRIPP1, ENSG00000137843, CRISPLD1, MT-TE, UBE2FP3, LDHD, LOC107986951, MNMIP1, CADPS, FAM217B, PLCXD2, CLCN5, LMNB1-DT, RFX2, LIN9, ENSG00000225720, MCRIP1, TTC7A,
ZBTB6, CABP7-DT, MTRF1L, VPS54, RPS2P20, ENSG00000261202, SYT10, HHAT, SCGN, RNA5SP434, ENSG00000279641, GGCT, MEGF8, AURKBP1, WDR75, IRF5, GABARAPL1, LOC124903956, NLRC3, SMC6, ENSG00000261606, FYTTD1, UMPS, SPTBN5, RPS26,
LINC03062, FAM167B, GABRB1, RRM2, TMTC1, PLD6, RNU6-607P, DNAH7, YWHAG, RNU6-145P, SPRY2, SPATA12, NONO, NUP93, GREM1, ENSG00000276496, CCNA2, ENSG00000224222, DENND3-AS1, KIAA2013, ENSG00000236658, ANGPT1, NEDD8, MTND5P27, GPD1,
PXMP2, MRPL57P1, CRCP, YES1, LOC112268270, TMEM156, OSGEPL1, AC003070.1, CCDC88B, DIS3L-AS1, PGAM5, UTP15, PDE5A, DUS4L, SLC12A8, ASH1L, MIR3124, ACTL6A, BAG1, ENSG00000270954, TNFSF12, MEOX2, SLC17A5, FHL1, IFT70B,
RN7SL2, ENSG00000243501, ENSG00000242908, RPH3AL, SLC18A2-AS1, CLIP4, RSPO2, ABCC6P2, MRPS27, FLT3LG, AC022447.2, REXO4, ENSG00000266256, ENSG00000248227, AP1G2, DYRK2, LCOR, CCR5, CTF1, ENSG00000256646, EIF3I, ENSG00000282834, MTFR1L, NALF1, LIN54,
EFR3B, AC023310.4, SLC25A20, ENSG00000229207, C17orf113, RPL26P8, NKX2-2, AC027601.4, MAP7D3, ATP1A2, TCF4, TNFSF10, DDC, ALKBH8, SUSD1, AC009137.1, AC074099.1, MMP15, TACR3-AS1, ENSG00000279076, AC084879.2, MAPDA, WWC3, RAB9A, RNA5S12,
CDH10, GM2A, FYB2, ENSG00000248161, TSPYL1, MDH1B, ERC2, PAMR1, ENSG00000228034, ENSG00000278077, RNU4-41P, TUSC2, RGS10, HORMAD2-AS1, URI1, ENSG00000231516, PHF7, PMEPA1, MTCO3P21, TMC6, BX890604.1, PANK3P1, ENSG00000224861, MIR766, TUBB3,
AC011509.2, ITFG2-AS1, COQ7, AC138207.7, RNU1-6P, AC026471.3, MAP2K5, AL591623.1, NEK6, RNF14, CCDC160, SLCO5A1, RPL12P12, SIAH2, PRUNE2, LHX4, PLEKHG1, ENSG00000235994, NBEAP2, NPY4R, TRAJ5, BCL2L1, AC109462.2, CFD, LTA,
CCNG2, TEX53, SERP2, ENSG00000272273, LARP1, C14orf180, AKR1B15, ENSG00000224167, ST6GALNAC6, CNN1, ENSG00000254479, AL136368.1, ENSG00000275069, OR51A9P, ISOC1, SPACA4, ENSG00000259522, ENSG00000269038, ENSG00000234627, CHP1P3, AC027644.3, GRIK1-AS3, HOXD1, AC063977.6, INTS14,
ZRANB3, DDX56, RNASE2, LRRC37A16P, NUP153, ENSG00000259433, MBNL3, RORA, ASCC3, GNLY, TESK1, REL, GANAB, SLC25A44, CITED1, BIVM, LOC102724087, FHOD1, LINC02395, RN7SL846P, TMEM97, ENSG00000263709, ENSG00000232787, AC073263.1, ENSG00000280560,
ZNF345, ZNF45, HCN2, MATN2, SHARPIN, XRCC1, UGT3A1, CUL3, ZNF426-DT, HOXC5, AP000640.1, CWF19L2, VWA8-AS1, CARD14, MAFG-AS1, MIR1302-3, MTMR12, AL357127.1, SNORA7A, CACNA1H, PTPRG, ATP5MC2, ENSG00000266120, ZEB1, ENSG00000234565,
POLK, LINC01600, ENSG00000256943, ENSG00000231711, NTAN1, TRABD, PLA2G4B, TMCO6, KLRK1-AS1, ENSG00000214111, ANAPC15, ECHDC3, ENSG00000188223, ENSG00000227175, IDUA, RAB9B, UPF3A, FBXW11, ENSG00000230796, POLB, ENSG00000264845, IRX4, MIR199B, DIP2C-AS2, EPS8L1,
AFG2B, ISLR, ANTXRL, AC123768.2, LEMD1-DT, CWF19L1, LOC389199, RNF175, FLNA, ZNF408, ENSG00000257043, NUP58, AC093512.1, LINC00668, GRK1, TMEM132E-DT, ENSG00000232098, RN7SL176P, GDAP1L1, KCNIP2-AS1, PITRM1, NEIL3, SETD5, ENSG00000279601, KCNK4,
ST3GAL3-AS1, CREBZF, CRISPLD2, CASS4, COA3, QTRT2, ENSG00000100101, C9orf163, BISPR, NPIPA1, DDOST, MIR877, MIR124-1HG, HSD17B1, SUPT3H, ENSG00000234350, FAM110D, RHOB, AL122035.2, SMAD1, ENSG00000253852, CEBPG, AMH, AL137060.3, AC113194.1,
TRAK1, RNA5SP378, NUDT16-DT, AC009097.4, ENSG00000232983, AC006111.2, ZFHX2, TSNAX-DT, NEFH, ENSG00000213605, AL139246.4, ZCRB1, PHEX, DPY19L2P3, ZNF440, AC027343.3, RPRML, ENSG00000223455, LAD1, ENSG00000253966, EPB41L4B, LOC124904769, ACSM3, ELAPOR2, PPOX,
FPGT-TNNI3K, TONSL, MICA, LDB3, ZNF41, MED10, TIMM44, LOC124901449, PRR5L, ENSG00000253784, PCSK6, CACHD1, SYTL2, RNU6-12P, ATP5MF-PTCD1, CCDC12, ZNF775, MIR1289-1, AL139130.1, DZIP1L, ENSG00000256803, TRGJP, AC068594.1, CTAGE12P, AC099786.3,
IRS4, TNIP2, TMEM218, TNXB, IQANK1, ZSCAN18, VPS26A, EEFSEC, PELO, ZNF518A, TIA1, RN7SL33P, ENSG00000279271, EXOC5, CADM1, METRNL, B4GALT2, ADAMTSL5, ESR2, DHRS11, NIFK-AS1, EPHA6, FZD2, UPP1, CDKN2C,
PNMA8A, HMGB3P22, RELN, AC026790.1, AC007881.3, LOC101928008, RNPC3-DT, NFASC, LRRIQ3, MAP1A, C1orf94, TBC1D23, TMEM185B, WWC2-AS2, FAM110A, PPP1CC, PANK1, IFT122, ENSG00000259742, LOC101927609, STOM, ARHGEF7-AS2, BCL6B, KYAT3, MAML2,
ANGPTL2, KIF18B, ISY1-RAB43, TUG1, RING1, MIR375, CCDC69, RNF149, NAPB, NEMF, BTN3A1, KIF19, GLT8D2, JADE2, PGBD1, FKBP2, AP001496.2, ZNF746, LOC100422519, LNC-LBCS, JTB, MTRES1, DBNDD1, PRRT3, ENSG00000274717,
PRR35, ATAD3A, AC022613.2, ENSG00000270839, IFI27L1, LRATD2, PTPN13, PTENP1-AS, ZFP41, ANP32E, TTC9-DT, SLC29A4, ENSG00000257582, SAMD9, MIR4421, JAKMIP1, RIBC2, FAM218A, MAPT, LINC02125, RGP1, LINC01818, RAB3IP, SPNS3, AC008622.2,
SLMAP, DCST1, ATP6V0E1P1, ENSG00000258748, CDK1, FAH, RNA5SP406, CTR9, AL606537.1, ZNF580, NFIA, ITGA2-AS1, SUPT4H1, TRIM63, EPHA5, CERK, PSMF1, ELOVL2, TAF2, RADX, SCYL1, AHCTF1, TMEM229B, ENSG00000263829, FYRD1,
DFFBP1, CTDSPL, SYNM, AL049796.1, DCLK3, RNA5SP435, FRMD7, FUT6, MIR3193, EIF2B2, AL590787.1, MYL12B, RP1L1, ENSG00000226954, NXPH1, AC010969.2, ABHD13, SEC63, ENSG00000255790, SHD, CD53, NFE2L1-DT, LINC02464, EIF4E1B, MZT2A,
NMD3, NATD1, TRBV8-1, ARHGEF4-AS1, ENSG00000235636, FEZF1-AS1, ENSG00000258990, AC027796.1, ENSG00000262140, AC073842.2, MROH1, AF111169.1, NCOA6, COX6CP15, AADAT, MPZL2, TMEM9, KNTC1, IDS, PSMC6, PDF, STAP2, YTHDC1, ENSG00000235290, ENSG00000250644,
ENSG00000276206, IFT38, GTPBP1, OR56B2, PGK1, EDRF1, LZTS1, ENSG00000229931, AC004870.2, OR51G2, ENSG00000212371, ENSG00000255575, PARLP1, TLE6, APOBEC3B, SRI, PKDCC, HDAC5, C5AR2, RPL11, S100G, ENSG00000279583, CFP, NOG, EP300,
UBE2J2, AL031186.1, HMGN1P32, WIPI2, ENSG00000259405, TAF9, LOC102723834, ELOF1, BAALC, CHN2, ENSG00000279748, FNDC7, POGLUT1, TTLL8, ENSG00000253224, ST3GAL5, CCKBR, RPS2P7, BCAP29, ENSG00000234595, SPTBN1, ENSG00000226644, TRGV5P, FER, HDHD3,
LINC01356, MIR4488, ENTPD6, LINC00163, GABPA, NEK9, ENSG00000162685, ANKRD45, CTSG, H3P21, ENSG00000280571, RPSAP65, C3orf86P, MOAP1, ALKBH4, LRRC56, LINC02299, SLC35D1, ENSG00000260565, TIGAR, AL589923.1, AL031687.1, ENSG00000253841, GACAT2, AL133255.1,
ENSG00000232789, GDF5, RPL13AP16, INSC, DHX35, TLE1, RET, TRAF4, PIK3CA-DT, ATP6AP1, AL450992.1, ALDH1A3, ATP2B1, CHEK2, WDR5B-DT, MIR4669, PRDM1, STK26, NRG1, KCNT2, DMKN, SVEP1, LSS, PAEP, RNU6-1299P,
B3GNT3, ENSG00000212127, RPLP0P3, ENSG00000259010, RPS27AP12, GRM8, TDG, ZNF551, RBPMS, SNORD116-19, EMC9, CHCHD2, AC079760.1, LOC100996437, SLC7A5, LINC01679, USP38-DT, LAMA5-AS1, TMEM59L, AMACR, OPRM1, ENSG00000265257, BOC, CTBP2, AC021087.4,
PMAIP1, SRPRB, PM20D2, LOC347097, IGHV3-30-2, FKBP1B, RNU2-37P, TOMM6, RNF167, STK32C, LINC01844, MIR5087, ENSG00000255138, SMAP1, SPDYA, ENSG00000255883, DUT-AS1, ENSG00000272853, SLC25A47, ECSIT, CXorf49C, CACYBP, MAP3K2-DT, ODAD1, LRP11,
ZNF501, ENSG00000253603, HEXA-AS1, SHPRH, ENSG00000223478, ENSG00000244310, AC013394.1, KIF27, ENSG00000272619, FTO, RHOQ, RSBN1, RNASEH1, ZMAT4, PRR19, FYCO1, ENSG00000280550, ENSG00000224192, PNMA1, PIMREG, AP003680.1, AMPD3, ZDHHC13, CD300A, PRKCZ-DT,
EEF1A1, MRPS18A, LOC105370921, DCUN1D4, AZU1, MIR95, CEP63, ENSG00000259685, C5orf22, LINC01550, DUSP1, ENSG00000254114, RPL23AP89, MARCHF7, CHAT, CDC6, ENSG00000256913, MICOS13, AL589843.1, NARF, SLC8A2, ENSG00000267036, NUSAP1, LOC105370645, SBK2,
FMNL1, SNORA75, ENSG00000124224, TUBGCP2, RPS8, STIL, ENSG00000282933, ENSG00000213513, ENSG00000230571, MICU1, ENSG00000277511, AKTIP, RNU6-126P, ANKRD9, CRYZ, ENSG00000223768, KRTAP5-5, DIRAS1, NR0B2, ENSG00000251550, TRMT6, BCL7A, ZC2HC1C, ENSG00000271991, SLC2A8,
UBAP1, AC096649.1, CETN2, SRP19, ENSG00000214190, ENSG00000274293, PRH1, ENSG00000224988, AC100835.1, SKIDA1, BTBD2, HTRA1, CDK3, MIR130AHG, CAPN5, AL162582.1, RBAK, UCK1, ENSG00000262681, DENND6B, ACOT1, ENSG00000267706, ENSG00000279613, GSK3A, RRS1,
SCML2, NINJ1, ENSG00000224616, TSGA10IP, TXNRD3NB, ENSG00000215483, CALM1, HSD11B1-AS1, HERC2P3, KATNAL1, AC008686.1, AC015871.4, RN7SL835P, GBF1, ZNF341-AS1, HECW2, ZNF622, LINC01762, FENDRR, SPTY2D1, KLHL7, PTOV1, AC017116.1, ENSG00000253921, ENSG00000276105,
AC127526.1, HES6, NDOR1, FBXL19, SOX18, ENSG00000197912, UQCRFS1-DT, OSR2, ANAPC5, MIR26A2, ENSG00000267173, TBX4, ENSG00000257576, ANXA11, FGF4, KRTAP10-12, HOXB8, UTP11, EHBP1L1, ZNF830, MMP14, C6orf118, AC087164.1, RABEP2, GOSR2,
RNU6-628P, MIR4716, NPR3, KIAA0825, TRCR1, AC073046.1, DENND5B-AS1, AC005486.1, E2F1, LRRC4C, UBLCP1, SLC4A1, ENSG00000235790, SNORD116-9, VPS53, MIR200CHG, COX10-DT, LYZ, U7, ANKRD34B, OLIG1, NECAP2, ENSG00000229598, TRIM25, C1orf52,
SNX25, RPE, AC093752.2, CDH3-AS1, AC008761.1, ENSG00000235013, IKBKE, MIR7155, RAB3IL1, TNKS2, ART2BP, DBNDD2, AL022323.2, REV1, KLRC1, LINC01815, C10orf88, GAB4, PKD1, MIR6825, ADNP, ENSG00000228750, ENSG00000278013, IFNGR1, GATA1,
COX6CP5, AC254629.1, TIMMDC1, FBXO42, TCEA1, LINC01097, SAMD14, MIR149, NFILZ, ABR, LOC124905170, VWA1, MIR4706, RAD23A, ENSG00000250053, PHOX2A, OBP2A, MLPH, NDUFS4, KIAA1958, AL121583.1, AC097381.3, IFT20, DLST, MDFI,
TMC3, PRKACA, AGBL3, ORAI3, CC2D1A, ZC3H10, EEF1D, COX6A1, LRTM2, DAPL1, FAM184A, ENSG00000255921, PRPF39, GOT2P3, BATF2, ARHGAP8, GNL2, GSX2, MBNL1, HOXA7, RPS2P50, ENSG00000259389, OTUD3, TAF6, STX16-NPEPL1,
ENSG00000125695, ENSG00000249266, ERCC8, SMC3, TTC23, EHD2, PRKN, BTNL12P, DNAI1, TCF20, WT1-AS, CAMSAP3, CFAP73, SPICP4, AC021739.5, RPL26P10, MTND1P14, SELE, PURG, CCDC125, ENSG00000280138, AC011990.1, ENSG00000226804, DENND4B, DDX19A,
ENSG00000228477, ABCB6, PTH2R, COMMD5, ENSG00000256035, SDAD1P1, HELZ2, PAX8, HKDC1, LRP8, TYRP1, TPP1, MTCH2, SNORD101, MYO6, AQP4, ENSG00000270084, DENND2C, ENSG00000229413, PTTG1IP, BLM, FAM131B-AS2, RND2, AC087742.1, ARMC2,
THBS1, PLEKHG4B, TES, LINC00680, AP003419.2, SPMIP4, AC005614.1, IFT57, ENSG00000274832, ENSG00000215720, RNU7-182P, MIR1297, ENSG00000277466, NUDT16, TRIM11-AS1, KRT6C, ELOBP1, S1PR1, LINC02288, RPS14, CDKL2, LINC01191, AC124066.1, ACSL3, ZNF286B,
RNASEH1P2, AC104574.2, ENSG00000247853, ENSG00000224093, RAET1K, ACADVL, ENSG00000252409, C17orf114, ENSG00000268564, SETDB2, AL135905.1, GLA, ZBTB3, TRIM41, AC087393.2, MIR601, LOC105374901, ABCA3, AC008569.1, RNU6-565P, LINC02529, ENSG00000264714, VDR, IGFALS, STARD10,
IL40, MNX1, NSMCE3, SGO2, RWDD3-DT, ENSG00000272146, ABRAXAS2, STMP1, RSPH9, REPS2, ENSG00000227376, PRSS41, CARTPT, ENSG00000257094, AC008764.7, AC005972.1, MIR3659HG, ENSG00000260345, SELENOW, CDHR1, EYA1, NSG2, ENSG00000255517, SART3, ENSG00000239809,
AFG3L1P, BCL9, NPTN, MYDGF, MARK2P19, PMCH, RNU6-1177P, AF186192.3, SBDS, AC098934.4, C15orf62, UBE2D2, COX4I2, AL596325.2, SNORD35B, COCH, FEN1, LINC01381, ENSG00000273654, FAM120A, ENSG00000251298, SCIRT, AC136475.9, OS9, CNGA1,
FOXK2, CATSPER1, COMTD1, SLU7, CTNNBL1, PWWP2B, ENSG00000255198, AC104123.1, AC007463.1, ARHGEF10, TAS2R12P, ZNF142, PIAS4, JOSD1, CATSPERQ, DNAH17, ATL2, RPL27P10, KIF12, RBBP8NL, ATG9A, SERTAD3-AS1, SH3YL1, LIN28B-AS1, ITGAX,
LINC00301, PLCG1, ZBED6, MIR567, RTN4IP1, ENSG00000274481, PTGIS, ZNF329, AP004609.3, ADAMTS18, C1orf185, CCDC149, LINC01635, GRSF1, CCT6P3, STXBP2, ZNF704, HAUS6, ZNF816-ZNF321P, YIPF5, LINC02971, ENSG00000180867, ARID3A, MSH6, ICAM4,
ENSG00000283143, TBC1D3P6, ENSG00000258592, FEZF1, C2CD3, ALG10B, KHDRBS2, TCF7L1, STX1A, TGM5, TPRKB, FOXD3, ENSG00000259171, RTP5, NXPE3, RTN4RL1-AS1, MRPL9, ADM5, ELMO3, SGO1, CCDC154, HMOX2, TBC1D2B, ENSG00000223910, SNORD12C,
H4C4, MIR6726, ENSG00000220804, AC090425.3, SPATA13, ALS2CL, SLC2A3, CCT8L1P, ESPN, SEC11A, ENSG00000257125, MT-ATP6, PODNL1, PPP6R2, KRTAP12-1, AVPR1B, PCID2, ENSG00000249590, DCK, STPG4, ENSG00000279573, ASPH, HAGLR, MIOX, HOXA-AS3
